Decreased number of large peripheral myelinated nerve fibers
Homo sapiens, DisGeNET, all sources

UMLS: C1859606
Class: Finding

Score 0.1 to 0.3 (14):
- TYMP (thymidine phosphorylase)
- HK1 (hexokinase 1)
- MME (membrane metalloendopeptidase)
- POLG (DNA polymerase gamma, catalytic subunit)
- ELP1 (elongator acetyltransferase complex subunit 1)
- SPTLC1 (serine palmitoyltransferase long chain base subunit 1)
- SACS (sacsin molecular chaperone)
- HSPB8 (heat shock protein family B (small) member 8)
- RRM2B (ribonucleotide reductase regulatory TP53 inducible subunit M2B)
- GDAP1 (ganglioside induced differentiation associated protein 1)
- APTX (aprataxin)
- PLEKHG5 (pleckstrin homology and RhoGEF domain containing G5)
- PRX (periaxin)
- SH3TC2 (SH3 domain and tetratricopeptide repeats 2)
